Relations of Homo sapiens DNAH17 in curated interaction databases, through Pathway Commons

DNAH17 interacts with AMY1A (BioGRID) [PMID 33961781]; AMY1B (BioGRID) [PMID 33961781]; AMY1C (BioGRID) [PMID 33961781]; BMI1 (IntAct) [PMID 34316702]; CLN3 (BioGRID) [PMID 33961781]; CRNN (BioGRID) [PMID 33961781]; CUL3 (BioGRID) [PMID 35563538]; CXCR2 (IntAct) [PMID 21876773]; H1-5 (IntAct/BioGRID) [PMID 30021884]; HNRNPH1 (BioGRID) [PMID 26760575]; IRS4 (BioGRID) [PMID 25036637]; MAVS (BioGRID) [PMID 33961781]; MUL1 (BioGRID) [PMID 33961781]; OMA1 (BioGRID) [PMID 33961781]; PLRG1 (IntAct/BioGRID) [PMID 30021884]; PPIB (BioGRID) [PMID 33961781]; RBM14 (BioGRID) [PMID 33961781]; TP53 (BioGRID) [PMID 32807901]; TVP23C (BioGRID) [PMID 33961781]; ZG16B (BioGRID) [PMID 33961781].